Pathway: ethanol degradation II (cytosol)
Species: Mus musculus
Database: MouseCyc, ConsensusPathDB

Genes (11):
- Acss1 (acyl-CoA synthetase short-chain family member 1)
- Acss2 (acyl-CoA synthetase short-chain family member 2)
- Acss3 (acyl-CoA synthetase short-chain family member 3)
- Adh1 (alcohol dehydrogenase 1 (class I))
- Adh4 (alcohol dehydrogenase 4 (class II), pi polypeptide)
- Adh5 (alcohol dehydrogenase 5 (class III), chi polypeptide)
- Adh7 (alcohol dehydrogenase 7 (class IV), mu or sigma polypeptide)
- Aldh1a7 (aldehyde dehydrogenase family 1, subfamily A7)
- Aldh1b1 (aldehyde dehydrogenase 1 family, member B1)
- Aldh2 (aldehyde dehydrogenase 2, mitochondrial)
- Aldh7a1 (aldehyde dehydrogenase family 7, member A1)
